Organism: Homo sapiens
Source: DisGeNET, all sources
Class: Disease or Syndrome

Score below 0.1, mostly text-mined (7):
- COX8A (cytochrome c oxidase subunit 8A)
- F8 (coagulation factor VIII)
- F2 (coagulation factor II, thrombin)
- CTLA4 (cytotoxic T-lymphocyte associated protein 4)
- HLA-DRB1 (major histocompatibility complex, class II, DR beta 1)
- VWF (von Willebrand factor)
- OBI1 (ORC ubiquitin ligase 1)

Disease: Acquired haemophilia
UMLS: C1096116
